Organism: Homo sapiens
Source: Gene Ontology annotations
Aspect: biological process
Evidence codes: IDA direct assay; IEA electronic annotation; IGI genetic interaction; IMP mutant phenotype; ISS sequence or structural similarity

Genes annotated directly (6):
- ACVRL1 (activin A receptor like type 1): acts upstream of, IGI with GDF2 (occurs in colon epithelial cell) PMID:32561494
- FOXN1 (forkhead box N1): involved in, IDA PMID:24383669
- SOX9 (SRY-box transcription factor 9): involved in, ISS
- BMP4 (bone morphogenetic protein 4): involved in, IEA
- GDF2 (growth differentiation factor 2): involved in, IDA (occurs in colon epithelial cell) PMID:32561494; IEA
- MIR204 (microRNA 204): involved in, IMP (occurs in embryonic stem cell) PMID:22736612

Further genes annotated to more specific terms (62):
LEF1, KRT14, PAX8, FOXJ1, MIR99B, TRIM16, KDF1, GDNF, CYP27B1, NKX6-1, IPO7, VDR, ETV4, MED1, SFN, MIR150, DSG1, SULT2B1, SPRR5, BMP2, NOTCH1, IL20, MIR200C, SFRP4, ATOH8,
VEZF1, FGF2, COPS3, PAX2, PRKCH, FOXC1, MIR199B, LHX1, LIF, MIR181A2, CTNNB1, IL13, TP73, RPTOR, DSP, NUMA1, MESP1, TMEM100, PROM1, MIR21, SERPINE1, MIR34A, ZBED2, ALOX15B, PKP1,
NME2, MACROH2A1, WFDC2, BTG1, MIR125B1, NCOA3, MIR181B1, BMP6, RFX3, BAD, MACROH2A2, CD24

GO term: positive regulation of epithelial cell differentiation
Any process that activates or increases the frequency, rate or extent of epithelial cell differentiation.
Identifier: GO:0030858
Synonyms: up regulation of epithelial cell differentiation; up-regulation of epithelial cell differentiation; upregulation of epithelial cell differentiation
Parent terms: is a regulation of epithelial cell differentiation; is a positive regulation of cell differentiation
Regulates: positively regulates epithelial cell differentiation
Child terms with annotated genes: positive regulation of endothelial cell differentiation (17); positive regulation of epidermal cell differentiation (27); positive regulation of hepatocyte differentiation (1); positive regulation of mesenchymal to epithelial transition involved in metanephros morphogenesis (4); positive regulation of lung ciliated cell differentiation (3); positive regulation of lung goblet cell differentiation (1); positive regulation of lens fiber cell differentiation (1); positive regulation of neuroepithelial cell differentiation (7); positive regulation of type B pancreatic cell development (3); positive regulation of nephron tubule epithelial cell differentiation (3)
